gga-miR-6682-3p
Gallus gallus, miRDB v6.0

Method: targets predicted by MirTarget, scored from 50 to 100; a score above 80 is most likely real

Predicted targets, score 80 to 90 (89):
PCGF3 PIK3CD TAMM41 DNAJC13 CYBRD1 CEP170B EMB GRIA4 RNF114 PRDM5 CCNY SLC43A2 CRCP BOD1 CCDC53 ZDHHC15 EGFR MIGA2 ELAVL1 CDCA4 RBBP5 TMEM41B SPHKAP VTCN1L CPSF2
DPYSL2 XYLB NTN4L LOC428851 STK36 NKAIN4 ATP1B1 SNX29 SIPA1L2 EHF K123 VPS35 VIRMA MAPK13 ERBIN SSFA2 EDF1 MPP5 DNM1 SAMD12 RARRES1 EPB41L1 FEM1C HMGCLL1 UBR1
LCOR ZPBP1 IYD SLC25A13 LOC421740 OSBPL2 LOC416086 KDM4A AMD1 HIC2 GLDC FRA10AC1 ICE1 NR6A1 GMPR2 ATXN1L TRPM1 IFTAP PDK1 VSNL1 LOC427595 G6PC2 PPP2R2B SGPL1 RAB6A
TOB2 ABHD18 PNPO TMEM60 NUP107 MYL3 CCSER1 ERMN FLRT2 ZFPM2 EIF4H GSG1 PLXNA2 PCDH20

Predicted targets, score 90 to 100 (41):
SKP1, LNAT, MNT, KCTD2, NEXMIF, ABCD3, GABRA5, MAP3K4, C11orf58, DHX29, TPBG, KCNK9, SYT6, ZNF106, GAS7, SLC30A7, WRB, RAD51B, SEC22A, FANCC, TBC1D22A, PHF6, PLA2G7, LAMA4, SORCS3,
GAD2, TSPAN12, WDFY1, SMURF1, TM9SF3, PAPD5, RBFOX2, PWWP2A, CDH10, KLF11, LOC100857197, ATG7, IL20RB, AFF3, FAR1, SDCBP

Transcript models since retired from RefSeq, score 80 or more (91):
XM_015281018, XM_015275131, XM_015282080, XM_015289608, XM_015284398, XM_015289879, XM_015280483, XM_015284324, XM_015280062, XM_015287281, XM_015287867, XM_015296321, XM_015295220, XM_004938467, XM_015287489, XM_004942651, XM_015297556, XM_015290835, XM_004946521, XM_015288060, XM_015297545, XM_015277610, XM_015288009, XM_015277606, XM_015288075,
XM_015288730, XM_015276999, XM_015293054, XM_015288046, XM_015288062, XM_015288065, XM_015281012, XM_004946522, XM_015277608, XM_015287276, XM_015293053, XM_015287868, XM_015287486, XM_015286360, XM_015300476, XM_015287866, XM_015287862, XM_015287863, XM_015287860, XM_015284323, XM_015300475, XM_015297546, XM_015294302, XM_015295215, XM_015297543,
XM_015284901, XM_015290834, XM_015284394, XM_015287106, XM_015287278, XM_015293465, XM_015284325, XM_015293052, XM_015284397, XM_015296226, XM_004939125, XM_015287280, XM_015287275, XM_015278983, XM_015278985, XM_015288734, XM_015278982, XM_015296236, XM_015299669, XM_015276278, XM_015287865, XM_015284320, XM_015290836, XM_015296733, XM_015284690,
XM_015287979, XM_015288085, XM_015284322, XM_015280485, XM_015288724, XM_004945080, XM_015287962, XM_015296227, XM_015300478, XM_015284326, XM_015299670, XM_015287861, XM_015300479, XM_015287487, XM_015287107, XM_015284396
